Organism: Mus musculus
Source: miEAA, GO Annotations indirect mature

microRNAs (10):
- mmu-let-7b-5p
- mmu-miR-223-3p
- mmu-miR-24-3p
- mmu-miR-27a-3p
- mmu-miR-27b-3p
- mmu-miR-3065-5p
- mmu-miR-30e-5p
- mmu-miR-335-3p
- mmu-miR-34b-5p
- mmu-miR-673-5p

microRNA set: junctional membrane complex (GO:0030314)
